dilated cardiomyopathy 1GG
Danio rerio, Alliance of Genome Resources disease annotations

A dilated cardiomyopathy that has material basis in mutation in the SDHA gene on chromosome 5p15.33.

Identifier: DOID:0110435
Synonyms: CMD1GG
Parent terms: is a monogenic disease; is a dilated cardiomyopathy
Evidence codes: IEA electronic annotation

Associated genes (1):
- sdha (succinate dehydrogenase complex, subunit A, flavoprotein (Fp)): implicated via orthology, IEA based on SDHA (Hsa)
